Factor: MAX (MYC associated transcriptional regulator X) (part 9 of 10)
Species: Homo sapiens
Database: GTRD 20.06
Method: at least one ChIP-seq meta-cluster of the factor in the promoter, -1000 to +100 bp from the transcription start site

Bound genes, continued:
AC090970.2, CHURC1, RN7SL319P, SGPP2, LINC01750, ENSG00000223669, TCHHL1, VMAC, TVP23A, KLHL10, ENSG00000239569, ENSG00000224727, ENSG00000224614, NEK1, CCDC13-AS1, LOC105376314, PEG3, TMTC4, TRMT13, ZNF223, LINC01849, HS3ST5, LRRC38, FANCE, PIGQP1,
NUDT16L2P, CACNB2, IL2RB, TUBAP11, NDUFS6, LOC107985535, ENSG00000244255, AC007223.1, ENSG00000267980, SAMD15, MIR3185, ENSG00000261202, FOXO1, PPP6R2, PIK3CA, ELMO3, FAM107B, PRDM10, ENSG00000273129, PSMC6, TLE1-DT, FLJ40194, LINC01614, RNU7-103P, ENSG00000238165,
FCSK, NLRP7, POU4F2, AC026336.2, NELL1, HDLBP, TTC17, TRBV29OR9-2, MAGEA10, ENSG00000259348, IGHD3-3, GFRA3, SNORD43, ENSG00000279174, SNORA73, PTX4, AC005379.1, NSA2, FOXF1, ASXL3, FIGNL1, AC114956.3, RABGGTA, MIR4654, ACTL6B,
SHISA4, CSF1, LOC105374524, PTK6, HTRA1, ZNF45, ZNF599, LINC01483, GTPBP4, DCK, PRKD2, MROH6, AC132938.2, BRD10, METTL1, AC233702.9, SIN3B, ZNF833P, ZNF714, ENSG00000279221, TAF1D, ENSG00000256098, ABALON, LOC100419046, AC022784.3,
PLEKHB1, CNTNAP5-DT, NOMO1, ENSG00000237601, GHRH, WTAPP1, C1QB, AC011445.1, TRIM23, LOC100288590, IFT27, GP1BB, ARIH2, ETV7, ORMDL3, P2RX7, SLC25A37, ZNF227, SLC46A3, ENSG00000166272, HIRIP3, EEF2K, ENSG00000254607, SEMA6A-AS2, THRB,
LOC101929609, APP, FGD2, TAFA4, ENSG00000279229, ENSG00000234636, SPIN3, DNTTIP2, ENSG00000232202, LOC124901582, ATP5MF-PTCD1, JDP2, AC025262.1, CCDC59, ATXN3, GGTA1, EAF2, APRT, ENSG00000279840, H3C1, RIGI, AC087280.2, KAZALD1-DT, ZBTB37, TTC7B-AS1,
SPAG4, FXYD3, LRRC26, SPATA24, LINC01506, ZNF280B, COMP, ZNF487, NOSTRIN, ZSCAN31, ENSG00000249307, DNA2, ENSG00000280408, ANKRD20A18P, ENSG00000215900, AC004160.1, KCNK3, ILDR1, RNU6-752P, MIA3, P2RX2, ENSG00000270344, CCNE1, SV2A, ENSG00000187988,
AC244502.3, RWDD2B, LINC02343, ENSG00000245322, HDHD3, ACAA2P1, TAS2R1, MOSPD2, GINS4, RBM15, AC091736.1, DENR, CHRAC1, PDXP-DT, JARID2-AS1, AL356289.1, PCDHB6, SGCD, COA4, INO80D, PRTG, KRTDAP, RN7SKP288, SKI, AL450267.1,
RASAL2-AS1, ATG5, H2BC14, LINC01844, DNAAF4-CCPG1, RRAS2, PHYH, MS4A14, LINC01547, AC048344.4, ZBTB48, KIF26A, HMOX1, BEX1, RPL23AP8, PNP, BX470209.2, ENSG00000186047, STAG3L4, IGHMBP2, PTMA, PYCARD-AS1, ENSG00000272888, GFAP, SSBP1,
SLC41A3-AS1, CT45A10, ENSG00000264174, SEC24B-AS1, DCDC2C, ATP8B2, ERO1B, KRTAP10-5, PLOD3, NMRAL1, ENSG00000214807, ENSG00000279935, IGF2BP1, MAX-AS1, IFI27L1, TCEA3, MTCL3, KANSL1L, NELFA, BTNL8, B4GALNT3, AL049775.3, CBLC, ENSG00000237363, AL627230.2,
MIR4262, SUGP2, ZC3H13, SERTM1, TMTC3, ENSG00000158747, BCRP8, DMRTC2, ENSG00000224222, ENSG00000249590, GSR, AL359878.1, ENSG00000263017, SCML2, GPC1-AS1, RAB40B, ZNF461, AC068790.3, ENSG00000227001, LINC01285, IQSEC1, RASL11B, PRADC1, BAX, RHEX,
CAPRIN1, PSMG2, GSPT2, C11orf58, PSIP1, EIF4EBP2, PDS5B, HPS3, HERPUD1, TIFAB, DUSP4, F3, EHHADH, AGAP2-AS1, VWC2, LGR4, THAP9-AS1, GPR149, MIR4487, DIO2, ENSG00000258881, H2AJ, TDRKH-AS1, LINC03034, MYO3B,
KSR2, RN7SL794P, LAMA5-AS1, FMN2, ENSG00000230021, RGS7, MYO5A, ENSG00000265799, IL9RP6, ALX3, ENSG00000251348, ENSG00000260347, LIMS2, PPIL3, NR4A2, LPCAT3, TMC6, TPM1, ENSG00000270533, SNORD60, LINC03015, EIF2AK3, C19orf25, SSX2IP, NCBP3,
ADH1B, UNC5CL, AC254629.1, AC007250.1, RPL32P30, SGCB, ENSG00000226465, ENSG00000283064, RPF2, ENSG00000228432, KIAA0513, C19orf48P, ZNF708, ALDH4A1, SLC41A1, ENSG00000259580, ENSG00000279300, SPACA9, LINC02125, AC145285.6, LINC01694, RLIM, ASPH, MTAP, TROAP,
FKBP10, IL15, CDC5L, ZNF490, CYTIP, DPYSL3, NWD1, BDNF-AS, MT-TP, PIN1, NAT2, GRK2, ENSG00000237663, CROT, CLDN24, CRISPLD2, BTBD1, GP6, MEIOB, AC026471.4, IFT122, AL592071.1, ENSG00000260658, C1orf94, LINC02271,
AL360012.1, RPL13P10, LASP1, BLNK, FGFRL1, IFNA2, ENSG00000237092, MIR548C, SRPRB, RPL41, XPO6, ENSG00000233643, DGCR2, EDEM2, AURKC, AC008083.3, SLC2A2, KRTAP19-2, SNRPB, ENSG00000271099, MIR3141, MIR4453HG, IRAG2, ENSG00000223899, KCNH7,
ENSG00000255909, ENSG00000253390, RAMP2, ESCO2, PLK5, TMEM272, WDTC1, ENSG00000215067, RNU6-823P, CAMK2B, GBA2, GGN, MT-RNR1, TGDS, MIR27A, ENSG00000280311, SYNGAP1, AC004054.1, GPATCH11, AC009152.1, PROKR1, MIR5192, ZNF775-AS1, EDIL3, PLIN4,
ENSG00000226220, C10orf88, TUBAP10, TM2D2, ENSG00000232912, ENSG00000229048, NAALADL2, RNF144A, MATN3, PRSS3, HJURP, GDPD4, AC005786.2, SMARCAD1, IL1B, KCNS2, SRP14, AP005432.1, CORO1A, PADI2, CYRIA, SH3RF3, ENSG00000233225, ENSG00000251209, NUP214,
ARFGAP2, PTX3, TUBB2B, PLEKHM3, CFAP90, AL355870.1, SLC7A6, CENPF, PFDN1, ENSG00000237945, EPHA3, ENSG00000279227, PIGC, ENSG00000235010, GSTA4, EGFLAM-AS4, AC018358.1, ENSG00000234193, GLT8D1, CCNL1, AC005253.1, ST6GALNAC6-1, HSPBAP1, ENSG00000267409, PLA2G6,
ADAMTS9, RNU1-108P, CHGA, DSCAM-AS1, HMGN2, KRT86, NETO2, LINC01625, ENSG00000226536, CPSF6, TMEM87A, ENSG00000253582, SPEN, ENSG00000262681, ACOT6, KRT42P, CACNG7, LRP1-AS, LINC02614, LCP2, SPIN1, GRTP1, DIP2C-AS1, LOC101927495, WDR11-DT,
RBBP4, ESAM-AS1, ENSG00000261595, SIAE, RASD1, DNAJC5, LRRD1, RHBDD3, HCAR3, PALM2, CPA3, RP2, AF129075.2, ENSG00000283117, AP4M1, SEPTIN10, MT-TR, HM13-AS1, ENSG00000228293, MED25, ENSG00000204791, AP2M1, ELOVL5, AC130371.1, SUPT6H,
RBMS3, ENSG00000255254, AL133343.1, TMEM86B, MHENCR, VPS13C, INO80E, KAT7, AL157888.1, TMCC2, ATG2A, ENSG00000241690, APOC1P1, ADGRF5, ARFIP1, LINC00964, PTPRR, LRP4, PSMD3, GCDH, AC245884.8, DPY30, CFL1, SLC6A16, ARPIN-AP3S2,
MANF, PPTC7, AC008808.1, ACSL5, SUCLA2, MRPS24, MS4A1, CD46, LRRC37B, MIR4634, AC074044.1, EDA2R, GALE, LOC107985688, CCDC126, DMAP1, KBTBD11-OT1, LINC01231, ENSG00000251569, BHLHE41, PAH, AC010983.1, ENSG00000163156, AC074032.1, ARPC1A,
AC093620.1, TRIM55, RBM48, ENSG00000248682, ZNF704, RPS10-NUDT3, ATCAY, LOC100652967, ENSG00000234509, SLC12A4, USP51, STOX2, SEC24B, PSMB2, RTF2, WT1, TXLNGY, AL138767.2, AGAP11, RANBP3, AL138831.2, ZNF20, LRFN3, FGF12-AS2, SLC31A2,
HSD11B2, ENSG00000260608, POPDC2, TANGO6, RGL4, AC126696.1, ENSG00000227398, AKAP1-DT, TRAPPC9, SYPL2, GC, ENSG00000236816, HMGB3P22, CNOT11, PRKAA1, NR5A2, ADAMTS19, JOSD2, GAMT, KLRC4, C8orf58, ENSG00000216519, LINC01623, INTS8, RNF183,
ENSG00000224260, AL645941.3, SSH2, CHEK1, CYP2J2, CPLANE2, CHST10, ENSG00000233483, PIP5K1A, AC025271.3, ENSG00000280453, ENSG00000254924, CCZ1, RNU6-170P, UST, ENSG00000183148, ENSG00000236269, AC011474.2, AC093865.1, ENSG00000280233, GRK3-AS1, BBS4, PNPLA8, TMEM256, TRAPPC11,
ENSG00000260549, PCDH10-DT, SLC48A1, SAMM50, SLC6A17-AS1, GCSH, CFAP45, SLC10A7, ADAMTS10, CDC14A, AC012676.1, KIF3C, PODXL2, AC011498.3, CCDC92, LINC01979, SOX10, ENSG00000212978, FRMD8, MCF2L, ZNF213-AS1, KCTD12, AAK1, PLCXD1, PIH1D1,
NBPF25P, UBR1, SH3BP5, ARSA, DDX18, LINC02217, EIF2A, ENSG00000228620, MYNN, SPATA33, EIF3G, ENSG00000256672, UBE2H, RPL23, LOC613206, RN7SL564P, LINC02815, ZNF75D, TEX26, MFN2, C15orf40, PRSS29P, ENSG00000237980, ENSG00000259827, RNU4-40P,
AL683813.1, HAS3, ZNF460, RN7SL499P, TNFRSF6B, PSMB3, ZNF691, RALGAPB, MARVELD2, ZNF576, SH3BGRL3, TXNIP, CD44, KITLG, ARMCX5-GPRASP2, ENSG00000266929, FAS, RRN3, DHX29, LINC01003, CACNA2D2, RCOR2, DNTTIP1, IGHJ1, JPT1,
FAM99A, LY86-AS1, ERN1, AC005618.1, DAD1, TMPPE, AL391262.1, SYNC, THSD4, CRLF3, TRPM1, ENSG00000230216, ENSG00000228917, C8orf44, WDR89, ENSG00000259054, UACA, ENSG00000228242, SCGB1D1, TDG, IRF6, GPR15, DPM3, BEAN1, TMC8,
DHX9, SMIM19, BLM, ENHO, SCARNA18B, ENSG00000260450, RPS20, IL24, TTTY15, RFXAP, RBM4B, MSH3, REM2, CEP126, SLC46A1, ENSG00000225880, AC012506.1, GLI2, M1AP, LOC101927572, PRKY, NPM1, RN7SL692P, ENSG00000215105, NUP85,
ENSG00000253455, PCOTH, ENSG00000260093, HIPK1, ENSG00000234261, RNU5E-1, MIR325HG, CDA, MNMIP1, PALD1, SNORD52, ZNF394, SPECC1, PASK, CLASP2, RNU6-1149P, BCAM, ENSG00000249898, C2orf66, CDC50B, ENPP1, GPR150, LINC00365, SOST, AC011676.4,
TBX21, RAD23A, ACTR1B, ENSG00000258952, AC016877.3, PRR19, SLC16A3, ATP5MC1, AC092279.1, TCF7L2, IQSEC3P3, ZNF169, IDH1, ENSG00000223804, ATAD3A, NRM, HEATR5A-DT, CYP4V2, CKMT1B, AC025031.4, TRAJ49, ENSG00000280028, NRTN, ZCCHC24, TLR5,
TMEM151B, AC007405.3, F13B, ENSG00000283151, SKAP1, AL049796.1, AC022916.1, LINC02944, VWA7, TINF2, DHRS4L1, RPS15, IRAK3, KIDINS220, MIR4428, NLGN2, PAIP2B, SKIC2, AC120053.1, DYNLRB1, NGRN, MIR770, LINC00163, ENSG00000196295, ENSG00000261226,
ENSG00000213620, KDM3A, LAMP2, AC008080.3, LOC375196, RGS19, LOC101928093, TMEM131, CEACAM6, TRAV13-2, RPL39, ITGA5, NBDY, AL353740.1, ENSG00000218586, PRKAA2, PRR16, SERPINA11, ENSG00000233711, WDR55, ZNF850-DT, PPDPF, HLA-DRA, NKD1, NUF2,
OSCAR, PLEKHB2, PLA2G4A, MIR153-1, AC099684.3, TMSB15B, BSCL2, LINC01194, PKN3, MYDGF, SEPTIN4-AS1, ENSG00000273677, KARS1, RNU6-178P, FCRL4, AC020659.2, AC018521.7, KLHL29, WDR35, MIR1258, LINC02529, RXYLT1, TIMM29, SIGLEC7, LINC02404,
TLCD3A, FZD4, ADAMTS2, RAPGEF2, IRAG1, RGMB, AL133304.2, SDC2, CD86, ADAMTS17, SETD4, VWDE, ENSG00000201533, ENSG00000162840, SYS1, ITCH, CPM, ENSG00000226945, ENSG00000279803, MPZ, SHANK1, ABCB11, BAG2, SNTB1, RTL5,
AP003119.1, UBE2K, CDK3, SLC22A16, PDK4, TCF19, AP3S2, KATNAL1, MIR545, AL359258.2, ENSG00000252850, NPHP3-AS1, NLN, TRG-AS1, ENSG00000248538, ENSG00000269107, ENSG00000263884, TTPAL, ENSG00000276185, TEX28, ENSG00000249572, AC124066.1, HPCAL4, ENSG00000283590, ENSG00000279982,
AGMAT, CDYL2, ENSG00000265257, SLC35E3, ENTPD4, MIRLET7IHG, OGFR, CELF2, CSNK1G1, ARRDC4, DIAPH2, LCORL, ENSG00000259353, UBFD1, IRF5, ZNF737, FCRL3-AS1, AKR1C1, AP000936.1, MNS1, FKBP6P1, PLPP1, SCG3, RNU6-403P, FASTKD4,
RPSAP74, GTF2H3, LINC02458, ARHGAP19-SLIT1, HHIPL2, AL357127.1, RPS16P1, ZW10, ENSG00000237879, H2BW2, AC008280.3, RNU6-1161P, AMPD2, MTHFD1L, UBE2J2, ZNF224, KRTAP12-3, LINC01970, EME1, AMD1, EXPH5, ABCA7, KCNK7, SHISAL2A, CLIP3,
ENSG00000232090, RUSC1, ADPGK, TMEM278, SFXN1, ENSG00000247699, OBSCN-AS1, HROB, MIR3660, LCAT, RNU6-502P, ENSG00000241057, ISYNA1, GKN1, ENSG00000259867, GRK4, TUNAR, LOC101927822, ABCC3, THUMPD1, TTC21A, ADRB1, PLA2G12B, ENSG00000244493, CNKSR2,
AC079447.1, SMPD4, SNHG3, KRTAP5-7, CCR5, AC002551.1, FFAR3, TICRR, COL4A2, AC020934.2, ZMYM6, SPG21, NICOL1, ENSG00000248807, H3C10, AC099509.2, NRXN2, NUTF2, HOXA10, ENSG00000281937, BTN2A1, AC092675.2, ENSG00000245694, AK6, TLDC2,
EFCAB14, PLPPR5, AC123595.2, APOBEC2, LOC124900521, ADCY7, POPDC1-AS1, ENSG00000279691, PCDH10, TCTN3, CFAP54, SPEF1, SRY, ENSG00000264435, C2orf72, ADCY10P1, MIR3935, LOC101927993, CD34, PRSS12, ENSG00000242675, ABCC11, RN7SL535P, SLC43A3, CYRIB,
ZBTB44-DT, ADGRA2, PHLDA2, TPRG1L, AC022509.3, ENSG00000226668, RPL14P3, S100A6, MORC2-AS1, RNVU1-3, AP001107.2, AC084398.2, HES5, ENSG00000260493, NDFIP2-AS1, MED12, ENSG00000270084, ENSG00000264914, THAP5, AC010632.1, ETV2, ENSG00000251445, SNORD25, ENSG00000231728, ZBED5,
KDM7A, SH2B1, AC006042.1, LINC01739, SULT6B1, PHKA2, FKTN-AS1, TMEM14B-DT, AL662791.1, ENSG00000271443, MARVELD1, ENSG00000242759, USP22, ENSG00000258504, LOC100289230, PKM, TEF, ENSG00000254853, WDR13, ENSG00000219993, AVIL, C5orf34, PTGES, CCDC86-AS1, AP001063.1,
LINC00904, AL732314.4, RP9, PUDP, EIF4BP4, STAG3, EEF2, ENSG00000259205, TM4SF19-AS1, UBE2I-AS1, ATG16L1, HEMK2, MARF1, PKD1L2, SUPT5H, DUSP19, LY75, LOC101928417, CHAC2, KIF2C, GABRG3, PRO1804, ENSG00000224117, CASQ1, ENSG00000273571,
MACROD2-IT1, HAT1, RNA5SP304, EPHA5, GRM5P1, DPY19L1, TSLP, ENSG00000269516, CYMP, ENSG00000272752, AC004069.1, ZDHHC14, NXPH3, FBXO24, USP45, SPATA1, PCM1, YY1, ST20, KCNJ11, PAQR4, ENSG00000283529, CCL17, AC093591.2, UPF3B,
ZNF19, AC117465.1, RPL13P2, ENSG00000272274, EYA2, NSMCE1-DT, AC021549.1, MIR194-1, LOC101927344, LINC03062, ENSG00000282199, TNFRSF14, CCPG1, P2RY1, RIPK2, ZNF503-AS1, SAMD8, LRRC75A, MANEAL, LEPR, LINC02090, C16orf54, ENSG00000270352, ENSG00000249738, TSLIG3C,
TRBJ2-1, CA5BP1, ZNF653, AL031705.1, HNRNPLL, GRHL2, ETV1, FAM168B, TMOD1, CREB3L4, AC092117.1, LDB1, KCNJ5-AS1, ACAT1, TNFRSF1A, PMS2P7, SPMIP4, AC067817.2, FASTK, SEPTIN2, PTGDR, ENSG00000226659, AC022167.2, LRRK2, EXOC5,
ENSG00000254064, IGSF3, ENSG00000271943, HIGD1C, FBXL12, ENSG00000233825, LINC01336, POC5, MBIP, LOC112267969, LINC02481, POMC, AL009181.1, UBQLN1-AS1, ENSG00000274468, TMEM198B, ENSG00000249312, SUN2, LINC02550, ENSG00000261427, TCEAL4, AGO4, TBL3, EOLA1, AC008734.2,
ZNF248, SMG1P1, AC015813.4, ASB13, ANKRD36BP2, CCDC63, ELAC1, AOPEP, MAL, UBQLN2, FABP7, GNL3L, BUB1, LOC105372738, ENSG00000248118, UHMK1, LOC105377489, ENSG00000233937, MFSD8, AL161638.2, INTS15, ENSG00000255330, LOC645266, SLC9B1, AC011815.2,
FERRY3, LAMB3, DOK2, ENSG00000268595, AL049536.1, TZMP1, SNX10-AS1, AC005614.1, LINC02274, RN7SL346P, LINC03016, PDCD4, ESPN, RBM15-AS1, AC004053.1, LINC01915, RNF135, UQCC2, USP49, TSG101, ENSG00000269172, RNA5SP131, ENSG00000258230, NCAPH2, TMEM74B,
AC021351.1, CNPY1, AL731566.3, TIPIN, AL033504.1, CARD8, MARCHF4, MIR4529, GDF2, ENSG00000248585, ENSG00000227002, ZNF280D, MIR3686, SF3B5, MTND4LP5, ENSG00000260927, CCDC93, RPL26P32, ENSG00000231643, RBMS1, DUSP13B, ITGB2-AS1, CTNS, UXT-AS1, ERI1,
ROPN1L, CTTN, SAMD14, GLUD1, RPL39P28, ANO6, ENSG00000179038, PBDC1, ENSG00000188223, CRADD, ENSG00000267717, LOC124908064, GTF2A1, RNU6-1220P, ENSG00000245768, XXYLT1, APOE, KRT10-AS1, AL080276.2, LOC100287290, ARHGAP27, LAMTOR5-AS1, ENSG00000111671, TRIM71, AC011747.2,
ENSG00000236491, FAM221A, HAGHL, PSMG3-AS1, FRG1-DT, RAX2, DLX3, MICOS10, HECTD2, GHRLOS, RALGAPA2, ENSG00000278020, RHNO1, ZNF608, COBL, CLDN11, HPN, LINC01128, H3P33, FOXP1, ZMYND8, TMEM54, PITX3, AC005703.1, AC106875.2,
R3HDML, HIP1, TMEM121, ENSG00000277013, DKK3, SLC5A5, ENSG00000253633, SLCO5A1, SIRT4, AL499627.1, IL18RAP, ELK1P1, ARHGAP21, ZNF503, ENSG00000172186, TSPAN4, APOA4, ENSG00000225138, ENSG00000280060, ENSG00000224263, ENSG00000263125, GUSBP2, SNORA61, SPRYD3, SLC25A17,
ENSG00000264187, VASN, SLC38A5, U62317.1, ADM, UCKL1, BCL2L13, LRRC3B, ENSG00000278324, ATP6V1A, ZIC5, ENSG00000253553, DOLK, CCDC78, C9orf78, ATP5F1B, ENSG00000257953, GDE1, AJAP1, LOC102724159, PSMC3, NAGS, WASHC2FP, RNU6-707P, RPS10,
TNXB, ENSG00000265982, HDAC5, ENSG00000279719, CHMP4C, SOCS3-DT, AC012339.1, NRG2, SEC23A, WDR7, HM13, FAM86FP, FAM124B, ANXA2R-AS1, C1QTNF7, ENSG00000266364, FBRS, IGLL5, DIMT1P1, ZNF200, AC244250.1, SMAD6, DDI2, UTP20, SULT1C2,
CLCN6, ELOVL6, ENSG00000263709, MAP2K3, ENSG00000255519, RGS6, VAMP8, PATL2, ADGRE2, IFT172, NIN, KIF1A, NQO1-DT, MAP3K1, ENSG00000227813, TIPARP, GPR161, ZNF101, AL133372.2, SLC30A9, KLC4, MMP24OS, RNA5SP528, BRMS1, ENSG00000280916,
PYROXD1, TTC14-DT, SNORA10, SH2D4B, DCTD, CLCN7, CAB39, POP1, LOC101927143, MLXIPL, LSM3, CFAP77, ZNF652-AS1, SFTA3, ENSG00000255919, RN7SL290P, ACP1, CXADR, ARAP1-AS2, PICART1, PRAF2, ARL1, DDIT4L, EWSAT1, SCX,
ABLIM1, LINC01923, DEFB135, ENSG00000231188, DDX3P2, HOXA10-HOXA9, CCDC62, MARCHF6-DT, AC020558.1, HCG22, ZNF692-DT, SPECC1P2, LINC01014, MIR7-3, SLC28A1, MUC13, MRPS10, AC090791.1, CD38, NEK3, RALYL, F2RL2, MINDY1, MIR762HG, ZNF683,
MIDEAS-AS1, AL354892.1, KLK12, KIF17, ADAMTSL1, ENSG00000275630, GLB1L3, SLC6A11, ENSG00000258465, ZNF597, ENSG00000255968, WDR46, LBX1-AS1, AL592464.2, PPM1B, AL096869.3, FGG, GLYATL2, CBX3, TFEB, IL40, LOC105375366, SF3B6, SMDT1, AL121985.1,
GBP5, METTL9, STARD3NL, LOX, AC025437.4, CWF19L1, PCSK6-AS1, ENSG00000230918, TRAJ26, UBE2O, RGL2, PLEKHM2, BOLA1, PGPEP1L, TENT5B, ALDH1L1, MATCAP1, CYP4F22, AC090912.1, PLS1, AC093904.4, GFRA4, MIR219A2HG, CAPN1, EGR4,
ENSG00000223838, AL392183.1, ENSG00000226007, ENSG00000233868, IGLV9-49, SUGT1P4-STRA6LP-CCDC180, ENSG00000231150, MRAP2, TRBV29-1, TCOF1, MIR142HG, WARS1, ENSG00000281656, TBX1, PSMF1, DHX58, LOC105375341, TBX6, RC3H2, MCU, RRP1, RNF7, PRR18, ENSG00000226912, CYP11A1,
CD2AP, POLR3G, AC078850.2, AL135818.1, ENSG00000244301, ENSG00000253133, TUBD1, NT5C2, CABP1, SDHC, LRRC40, CLPSL2, LZTS1, ZNF44, ENSG00000274874, PGAM2, COMMD10, ENSG00000253320, BIRC3, POM121, AL354726.1, MRPS12, FYB2, CD93, ENOX1,
RPL4, ENSG00000224987, LTBP3, OTOG, PRPF4, ATP6V1FP2, NUP35, AL121672.1, AHSA2P, ENSG00000259093, C19orf67, LINC02240, SMPD1, ENSG00000236527, OTX2-AS1, AC019254.1, CXorf49C, YWHAEP7, DDRGK1, ENSG00000235994, CER1, HTR4, USP38, CTBS, DIAPH1-AS1,
DAG1, AC064807.3, SERPINA1, SEC14L2, OGG1, CLCN4, ACOT12, ACTG1P16, OVCA2, MGP, MIR1538, LOC124909496, TBC1D3P5, USP1, RAB3C, SHE, PITPNM1, SEMA3C, AL049597.2, ICE2, CRELD1, SLC6A3, ANGEL1, EFNA4-EFNA3, LOC102724023,
ENSG00000249112, ENSG00000253227, LINC02241, LOC105370024, CHST12, ETF1, CCDC162P, SLC10A3, ENSG00000273432, ALKBH1, KCND1, SPAG5, NEXN, RNA5SP442, COG8, RNU6-474P, STXBP5, TCFL5, PSG2, C1orf53, ENSG00000271428, TMEM41A, AL590787.1, ENSG00000234629, LGI4,
ENSG00000270177, GRAP2, ENSG00000256464, MIOS, SUGP1, FGF16, AC079336.1, ENSG00000250061, ASPG, GPM6B, ENSG00000250343, ENSG00000249673, MT2A, RNF32-AS1, MIR6892, TOPBP1, MACROH2A2, AC087664.1, ENSG00000253563, HMGB3P27, PPFIA1, LOC124900212, PLXNA4, MON1B, DDX39A,
TNIP1, FAM228A, ACTR2, ENSG00000260209, SYT7, DYDC2, LINC03021, TNFRSF10B, ZC4H2, GALNT3, AL390037.1, CCDC186, AC128687.2, MLKL, AC005013.1, LINC02018, ENSG00000259753, GRIN3A, TMEM51-AS1, AC233976.1, KIAA1328, SIM1, TBXAS1, INSM1, AC010168.2,
PLPPR1, GINM1, EIF2AK3-DT, ATP5ME, ENSG00000214264, RUNX2, PCDHA3, PSMA2, DBP, ENSG00000250300, NKX2-6, ENSG00000243705, TUSC1, ENSG00000141979, TMEM45B, DARS1-AS1, CEP41, TRHR, PIK3CD, ENSG00000226954, AL050403.2, URI1, AC020612.3, ADORA2A, EIF3H,
CATSPERQ, ENSG00000256717, FXYD2, TMSB15A, LIN54, LOC107986951, AC083880.1, AC015726.1, NEU1, ERICH6-AS1, CDC25A, ITM2A, EEF1AKMT3, AF213884.3, ENSG00000272068, ZNF890P, AP005264.4, AKAP8L, AC010997.5, MAP3K12, LOC100287148, TGFBR3L, ENSG00000244619, ZNF680, KRT85,
OR7E47P, SH2D3A, AP006623.1, ESR2, TMEM230, UQCRBP2, ENSG00000279066, ENSG00000241067, LNC-LBCS, MPDZ, DEXI, OVOL2, ENSG00000272693, OLFML3, LINC03033, ZHX3, ACO2, NEUROG2, MTCO3P47, MB, LRRN3, ENSG00000223741, AC009163.7, AGK, NAV3,
SNHG8, HCST, S100A4, MCM4, MT-ND2, AL162258.2, ADGRL2, FSBP, C1orf21, BBS1, PARP14, NOTO, COL6A2, WNK4, AC026688.2, CDH8, GPC3, HS6ST3, MIATNB, LINC02893, ENSG00000229921, AC073263.2, NR2E3, MSRA, PDE11A,
YIF1B, ZNF32, RNA5SP463, SIX6, LRRC47, SMG7, DGKB, LRRC34, PRPF19, EDC3, EVC, ENSG00000223612, CFAP57, LPAR1, AC133919.2, TRIM50, PTGIS, MIR4766, AP1S2, LOC102723413, ENSG00000256100, SAXO5, TAPBP, AL109741.3, LRCH2,
MOB4, AL353803.4, WRNIP1, KCTD8, MLC1, PATJ, RFTN1, A4GALT, CFAP44, HSPA2, AP1AR, AL158835.2, ENSG00000234457, CYB5R2, SLC39A9, ENSG00000224647, ENSG00000253817, ONECUT1, AP000911.1, OXGR1, LIN7C, RDH10, LOC100419293, MIR302A, GSTM2,
GALNT15, ETV4, AC008125.1, SERP2, CYBB, EFNA3, RNF123, FBXL5, TMEM69, AC118755.2, LOC124902860, PCLAF, ZNF296, MT1X, AP000432.1, MIR4703, RGS2, AC068295.1, MTMR14, MIR3680-2, SAGE1, ZBP1, SNORD65, PTGES3, AC068580.1,
PPP4R3B, CCNE2, CERK, ENSG00000228036, PRRT1, ENSG00000278041, TTF2, RASA2, ENSG00000234353, AL118508.2, CLSPN, ENSG00000261054, ENSG00000235901, JMJD8, ECSIT, GCNA, PNMA3, LOC100288416, ENSG00000279613, P2RY8, ENSG00000236617, AC104461.1, PMS2P4, STX18, NAT16,
RNU6-7, DPCD, SLC6A13, DUT, NUDT11, KCNQ1OT1, NME5, ENSG00000272710, STMN4, ENSG00000277427, NPM1P39, EBAG9P1, HTR1A, CCN2, WASHC3, SLC45A1, NLRP3, ENSG00000238132, RBBP9, PGGT1B, MIR3662, ACE2, ENSG00000251802, ENSG00000255641, AC073283.2,
PERM1, LINC02901, SELENOK, SLC13A3, RAB6A, ZNF184, CHCHD2P1, ENSG00000254553, RWDD3-DT, RUFY3, FOXRED1, ARMC5, PAIP2, WDR5B, MFNG, TRIAP1, SCRT2, APOA5, CNGA1, PRRC2B, PLA2G4E-AS1, N4BP2L2, RNASET2, TIA1, ENSG00000187172,
KCNIP2-AS1, LINC02391, ENSG00000232065, ENSG00000253666, ENSG00000254522, ACTG1, CABP7-DT, ANGPTL4, AMER1, MSN, AP5M1, NOL7, AC023794.6, TALDO1, MIR203A, AC103808.5, SNHG20, TMEM116, RESP18, RNF216-IT1, ENSG00000276678, ECD, RPAIN, ZNF444, MICAL3,
AL645608.4, TAP2, ENSG00000262099, Z99572.1, AC129492.2, TNRC6B, HBEGF, ADISSP, SPATA4, GLIS1, GTF2IP12, ENSG00000111850, ANP32B, TNFRSF19, ENSG00000260404, IRX5, SEC61G, LINC00543, ENSG00000278887, ATP8A2, PGAP3, LINC01339, GJD2, SNAPC4, VAX1,
ZNF557, ENSG00000243501, AC139887.1, ENSG00000231841, LMBRD2, ENSG00000249378, UNC93A, EDIL3-DT, SULT1A2, TVP23B, FLYWCH2, RNU5E-6P, RFX2, PDYN-AS1, MIR1295A, BTK, BRINP1, MIR210, DDX24, MIR4999, CACNB1, ENSG00000270402, CTF2P, ENSG00000245112, D2HGDH,
AC134312.1, STK35, AC090109.1, CRISPLD1, RIOX1, RNVU1-2A, RIMOC1, FKBP7, AC022364.1, LEMD1, AL513327.3, ATAD2, CSHL1, ENSG00000237643, DPH3, LINC02022, PHF2, AL022315.1, PCTP, ENSG00000258691, ENSG00000228201, EFCAB14-AS1, NBR1, AF038458.2, CRIP1,
INPP4B, SELENOP, MIR4422HG, MAGI2-AS3, CDC73, TIMM17B, EEF1B2, TTC5, ZNF235, C19orf73, ENSG00000259577, CCDC188, AKR1B10, RPS6KA6, RN7SL443P, CTSB, EML2-AS1, SLC25A38, WASH3P, FOS, CNTFR-AS1, AC007731.3, PTCHD4, KNL1, MFN1,
CT66, SLC45A3, RECQL5, AC245187.2, STARD4, TCF24, LOC102723305, EHMT1, MARCHF7, GREM2, ZDHHC8, AC013724.1, GALNT13, RPL30P9, DCTPP1, CTH, AMOTL1, RUMY1, SEMA6D, DHX35, WIF1, DPM2, GPR55, AC008764.5, SPATA41,
ZCCHC4, RNU5A-1, UVSSA, ENSG00000203363, INPP5A, IVD, BMP4, POMT2, GRID2, RNF138, SNORA80D, VKORC1L1, MAFK, ZNF497, TASP1, TOMM40L, NMI, ENSG00000256007, MAPK14, SENP2, PLAAT4, TUT7, LGALS9, GNMT, HSF2,
MME, SPAG9, EIPR1, LINC00513, CD59, ENSG00000267383, AC007881.3, ENSG00000240535, PIKFYVE, TWF1, KPNB1, AC006482.1, HEXB, ENSG00000230665, URGCP, CFAP70, CYP2B7P, ORC3, LOC124904795, LMF2, PRAM1, ENSG00000279656, POU2F2, ENSG00000203321, AMOTL2,
LOC102467226, LINC01446, CYSTM1, ENSG00000278934, ENSG00000225387, PCBP1-AS1, GHITM, FAT3, HTR1D, CNDP2, HGF, LOC100131041, MORN2, RNU6-745P, ADCYAP1R1, DPYD, NAV2-AS4, CPN2, ZNF606-AS1, AC026583.1, LOC107984948, ENSG00000278589, ZNF671, ENSG00000280161, GPR101,
RBPJ, LOC100507562, ADARB1, F11R, RN7SL33P, RXFP1, LOC124900188, TMEM35B, DRG1, AC004854.2, MIR373, AL162391.1, ENSG00000273961, AC009950.1, ENSG00000272662, TSLIG1, AC021534.1, MIR5680, LOC100128052, TRAF3IP2-AS1, ENSG00000260641, YPEL2, DHRS7, LINC01448, VPS41,
TRIP11, AL033384.1, AC138512.1, AC016383.1, NEDD9, ENSG00000227907, AL132796.2, SERINC1, BIRC2, ZNF568, EFNA5, CHN1, SAP30L-AS1, MMS19, ATP6V1E2, ZNF215, RNF24, RNU6-122P, SPPL2B, LOC101929538, SPESP1, BCKDK, ADAMTSL5, SLC25A20, HSP90AA1,
RNU4-60P, TMEM97P1, EDN1, ENSG00000270343, ENSG00000275372, IREB2, VWA3B, RGR, PPFIA3, ZNF441, SLITRK1, AGBL2, SLC35C1, RN7SKP110, STKLD1, AC140118.1, STX10, MIR5702, EIF4E, NCOA6, NDEL1, ARHGEF18, SMYD4, PLAU, SNORD48,
GPHN, SLA2, ENSG00000251396, TRIM14, SNORD15A, DNASE2, ZFP28, RNF180, ATP6V0A2, TIGD6, SMIM15, ACVR2B, ENSG00000258168, ENSG00000254348, ENSG00000261717, CEBPZ, PSMA7, PIK3R2, RIIAD1, PNRC2, RAD51AP2, RND1, NTNG2, RAB11FIP4, MGAT3,
SPRYD7, ENSG00000264659, HPGD, AC010907.1, ENSG00000233304, ENSG00000273674, KCNH7-AS1, IFITM2, NANP, NIPSNAP3A, NEMF, LINC01089, MZT1, ENSG00000169093, MBOAT7, DNAJC22, SBSPON, AL354824.1, NDUFA7, MLEC, IP6K2, ZNF594, AC012506.2, H4C3, RNU11,
JAZF1, ATOX1, ENSG00000231086, ZRANB3, PCLO, PPP1R14A, KRT33B, PTDSS2, MOXD1, PEX13, LOC284798, LINC00472, FITM1, AC109460.4, ZFX, SNORD32A, TFPI2, HCN3, H2AC4, PLAG1, ALG10B, AC010531.7, PPT2, WDR3, HSCB,
ENSG00000231799, ABHD10, PPP1R1B, G3BP2, SCML1, PTPN11, WNT5A, P2RY2, TMEM17, LINC01215, SERINC4, FLJ38576, CCDC92B, UGT1A4, VPS51, EPAS1, ENSG00000205879, TSSK2, LOC124904701, ENSG00000255141, STK38, AP003306.1, ACAD11, ROSSALIND, ENSG00000230882,
CELA2B, MIR4664, NISCH, GFOD3P, BCL2L2, MBLAC1, RNU6-269P, ENSG00000237126, AL365436.2, AC008154.1, AC005696.1, MIR4787, RNVU1-26, C19orf44, HEXIM1, ABCA17P, ZC3H15, LINC02289, ENSG00000255518, ENSG00000259755, PDCD2, BAZ2B, TMEM86A, MIR3681HG, AL445649.1,
ENSG00000239445, SRPRA, ATOSA, CHRDL1, TPBGL, CREBZF, SLC20A2, ENSG00000232350, S1PR3, AL355472.2, ENSG00000283352, APOC3, AAGAB, KDM1B, SREK1IP1, ENSG00000213735, LOC100533997, ENSG00000278513, AKT1, MCPH1-DT, RLIG1, PROSER2, HCG4P8, ENSG00000250129, AVPR1B,
ENSG00000261884, AC012038.2, AF106564.1, VRK1, IGF2BP3, NPBWR2, LINC02739, PCDHGC3, GPRIN3, RBFADN, B4GALT5, AC079766.1, FUBP3, SEC61B, AC008738.5, GIMAP5, CYP26A1, KALRN, UBB, ACOT1, AC023669.2, ENSG00000276520, MIR5689HG, ZNF143, P2RX5,
ZNF622, OBSCN, SLC13A5, DIP2C-AS2, LAMTOR5, ZNF319, CXorf58, RPS20P20, AQP5-AS1, NOX3, SNORD89, ENSG00000214546, AL592402.1, NRSN1, MEAK7, ENSG00000267654, ENSG00000230438, DGLUCY, HLX, MEGF10, C3orf38, LOC124900516, ENSG00000279827, TDRD12, UBE2Q1,
CPB2, ZBTB2, SCFD1, MIR6075, MTHFD2L, AC012442.2, SLC9A3-OT1, CBLL2, KDM4C, PMFBP1, AC067960.1, ENSG00000263082, PARD6G, GTF2IRD1P1, ENSG00000250437, MARCHF8, RN7SKP11, CELF1, MT-TH, AL157932.1, MAP6, SIRPB1, NOTCH2P1, RN7SKP55, HACL1,
ENSG00000254854, PMP22, CYB561D2, MCF2L2P1, PAMR1, AC005304.1, TOP6BL, LINC01639, ENSG00000278050, TDH-AS1, CADPS, RHOBTB2, AP5Z1, KCNK1, ENSG00000151067, SRPX, TMEM231, SMIM47, EPB41L4A-DT, ZNF365, ESPNL, ENSG00000270761, RFX1, PATL1, ENSG00000246889,
ENSG00000228323, ENSG00000250159, SP140L, PRDM6, FAIM2, RUNX1T1, CHCHD2P11, PHLDA3, SLC49A4, AC117498.1, IGLV3-9, IRAG1-AS1, WBP1, ENSG00000223631, LLGL2, TMEM213, LARP7, MIS18A, PSMD10, HYCC2, S100A11, AL021707.3, MTUS2, FBF1, ENSG00000250794,
ILF2, AP001056.1, ENSG00000225850, COG4, ENSG00000227790, SCAP, YTHDF1, UCA1, WNT10B, LOC124902828, AL158211.2, LOC105373418, EEF1D, TMEM37, KATNIP, MTREX, CALCRL, ENSG00000167807, HIF3A, AL139161.1, AL139420.2, ENSG00000184414, ENSG00000253784, MIR6853, QSER1,
TAF4, LINC00269, ENSG00000273299, A1CF, PCK2, PNMA1, TK2, H4C2, AC137590.2, STAT4-AS1, L34079.3, AL031668.1, TBC1D1, ENSG00000230024, ENSG00000126861, PDE3B, PIEZO1, TRMT6, ADAMTS13, FAM117A, AC087392.5, SNORD27, C3orf80, AL355483.1, COX11,
PRR29-AS1, TRBV6-4, LINC00184, RNVU1-28, LINC01535, KCNE1, SCAND3-AS1, TRANK1, PDE6G, MIR548AW, METTL14-DT, UGDH, DLG3-AS1, ATP2B3, PRKAR2B, MIR4470, TMEM258, FDPS, NDUFB6, SPOP, AC105137.2, FAM88B, CCDC38, GOLT1A, IQGAP2-AS1,
IGFBPL1, MRM3, HDGFL3, HIST1H3C, MAP3K21, AC004917.1, ENDOU, ARPC5L, QTMAN, MSLN, BANP, SLC67A1, ANK2, ENSG00000253111, SPNS2, AC087257.1, ESM1, MRPL53, LINC00383, RGS1, GRAMD2A, GPATCH4, EIF3B, LINC00473, AC126763.1,
LINC01359, SH3PXD2A-AS1, WWC2, ZNF165, ANO3, MAP4K5, USP30, ABCB9, TBCK, P3H1, PLB1, CAMP, YIPF2, ENSG00000257341, LINC00540, POLR1F, PTGER2, AC096536.2, ZNF471, KHDRBS2, SLC27A3, RPL35AP17, RPS21-DT, THOC1, ENSG00000132832,
RBBP8, AC015726.2, TMEM145, ARHGAP44, H3-3B, ENSG00000235282, ELF3, AP002807.1, ENSG00000250238, ENSG00000279266, EFCAB12, PNKD, AC106739.1, NHLH1, NABP1, LINC01126, UROS, LINC02723, KDM4B, RANBP9, MATR3, TP53TG5, ARSL, AC104984.2, NAXD-AS1,
SEC24D, PIK3R4, FDXACB1, ENSG00000281635, ARPC4-TTLL3, RNASEH1P2, LSM14A, PNPLA1, AC000403.1, KCNU1, ACSM4, BEND3, ENSG00000260851, MRPL30, CNTLN, ENSG00000269547, AL160290.1, ZNF287, ENSG00000277288, LAX1, AL353771.1, ENSG00000258774, SRRD, ZNF256, RPS15AP29
